GO term: transcription coactivator activity
Species: Bos taurus
Database: Gene Ontology annotations
Description: A transcription coregulator activity that activates or increases the transcription of specific gene sets via binding to a DNA-binding transcription factor at a specific genomic locus, either on its own or as part of a complex. Coactivators often act by altering chromatin structure and modifications. For example, one class of transcription coactivators modifies chromatin structure through covalent modification of histones. A second class remodels the conformation of chromatin in an ATP-dependent fashion. A third class modulates interactions of DNA-bound DNA-binding transcription factors with other transcription coregulators. A fourth class of coactivator activity is the bridging of a DNA-binding transcription factor to the general (basal) transcription machinery. The Mediator complex, which bridges sequence-specific DNA binding transcription factors and RNA polymerase, is also a transcription coactivator.
Identifier: GO:0003713
Synonyms: transcription co-activator activity
Parent terms: is a transcription coregulator activity
Aspect: molecular function
Evidence codes: IBA biological aspect of ancestor; IEA electronic annotation; ISS sequence or structural similarity

Genes annotated directly (4):
- CITED1 (Cbp/p300 interacting transactivator with Glu/Asp rich carboxy-terminal domain 1): enables, ISS; IBA
- CTNNB1 (catenin beta 1): enables, ISS; IBA
- HIPK2 (homeodomain interacting protein kinase 2): contributes to, IBA; IEA
- WWOX (WW domain containing oxidoreductase): contributes to, IEA

Genes annotated directly: enables, IEA (95):
BCL9, NPAT, TRIM15, NCOA4, BRD7, CCDC62, RBM14, NOTCH1, KAT6B, KAT5, KMT2E, TOX3, XPC, MTDH, MYOCD, RUVBL1, WDR77, MID2, DYRK1B, AATF, BCL3, NOTCH2, VGLL2, KAT6A, HMGB2,
RELA, NIBAN2, KAT8, MED17, ZFPM2, MED4, THRAP3, KAT2A, CAMTA2, MMS19, MRTFA, ANKRD1, SUPT7L, TRIM8, PARK7, SLC30A9, CARM1, SMARCA2, TRIM32, NOTCH4, SUB1, TLE3, RAP2C, TSC22D1, SSBP3,
NCOA7, CD274, TRIM28, DAXX, TRIM62, ACTN2, NUP98, STING1, TRIP4, TRIM24, ZXDC, TP53BP1, KDM4C, TRIM38, TMF1, BCL9L, MED24, MAML3, GPS2, CCAR1, SMARCA4, SS18, KAT2B, DDX17, ATXN7L3,
SRA1, MED13L, RERE, PSMC3IP, NCOA6, RWDD1, TRIM14, TACC1, LDB1, ZXDB, SRCAP, ARID1A, JADE1, CEBPZ, WWC1, SIRT1, FUS, IRF4, KDM1A, ATN1

Genes annotated directly: enables, IBA (26):
CCDC124 CDCA4 CRTC2 CTBP1 CTBP2 DYRK1A EFCC1 HCFC2 JMY LMO1 LMO2 LMO3 LPIN3 MED13 MED20 MED6 MTA1 MTA3 MYSM1 SS18L1 SSBP4 TAF5L TP53INP1 TP53INP2 ZMIZ1
ZMIZ2

Genes annotated directly: enables, IEA; ISS (6):
- APEX1 (apurinic/apyrimidinic endodeoxyribonuclease 1)
- ARID5B (AT-rich interaction domain 5B)
- BRCA1 (BRCA1 DNA repair associated)
- DHX9 (DExH-box helicase 9)
- ING4 (inhibitor of growth family member 4)
- TDRD3 (tudor domain containing 3)

Genes annotated directly: enables, IBA; IEA (17):
CRTC3, FHL5, HCFC1, JUP, MED12, MED16, MED27, MRTFB, NRIP1, POU2AF2, RRP1B, SMARCB1, TADA1, TADA3, TAF6L, TAF9, YAP1

Genes annotated directly: enables, IEA; IBA (14):
SFR1, TADA2A, WBP2, G3MYD1, CREBBP, WBP2NL, EP300, NCOA1, NCOA2, MAML2, CBFB, NCOA3, TADA2B, MAML1

Genes annotated directly: enables, IEA; ISS; IBA (4):
- CALCOCO1 (calcium binding and coiled-coil domain 1)
- ENY2 (ENY2 transcription and export complex 2 subunit)
- MYCBP (MYC binding protein)
- POU2AF1 (POU class 2 homeobox associating factor 1)

Genes annotated directly: enables, ISS (10):
- CNOT9 (CCR4-NOT transcription complex subunit 9)
- BUD31 (BUD31 homolog)
- USP21 (ubiquitin specific peptidase 21)
- PDLIM1 (PDZ and LIM domain 1)
- ACTN4 (actinin alpha 4)
- PKN1 (protein kinase N1)
- NACA (nascent polypeptide associated complex subunit alpha)
- UBE2L3 (ubiquitin conjugating enzyme E2 L3)
- PSIP1 (PC4 and SFRS1 interacting protein 1)
- RNF20 (ring finger protein 20)

Genes annotated directly: enables, ISS; IEA (7):
ARGLU1 ARL2BP DAZAP2 MED1 PRKCB SNW1 USP16

Genes annotated directly: enables, ISS; IBA; IEA (4):
- CITED2 (Cbp/p300 interacting transactivator with Glu/Asp rich carboxy-terminal domain 2)
- TGFB1I1 (transforming growth factor beta 1 induced transcript 1)
- CITED4 (Cbp/p300 interacting transactivator with Glu/Asp rich carboxy-terminal domain 4)
- PPARGC1A (PPARG coactivator 1 alpha)
